Organism: Homo sapiens
Source: LncTarD

Negatively regulated targets (1):
- NONHSAT112228.2: Lung cancer, sponge, cell proliferation(-);cell migration(-); PMID 32141418

Regulator (lncRNA or gene): miR-509-3-5p
